GO0048937 lateral line nerve glial cell development
Mus musculus, miEAA, miRWalk GO mature

microRNAs (1):
- mmu-miR-471-5p
